Monoamine Oxidase-A Deficiency (MAO-A)
Rattus norvegicus, PathWhiz, Enrichment Map gene sets

Identifier: PW000509
Note: members projected from human orthologs

Genes (13):
Dct, Got1, Ddc, Hgd, Fah, Maoa, Aldh3a1, Tyr, Dbh, Aoc1, Comt, Haao, Mif
